Relations of Homo sapiens CPA4 in MSigDB transcription factor motif sets, through Pathway Commons

CPA4 has its expression controlled by JUN; MEIS1; PAX6; POU2F1; SREBF1; STAT3; TBP; TCF3.